ZNF23 (Homo sapiens): relations recorded in curated interaction databases

ZNF23 interacts with APP (BioGRID) [PMID 21832049]; ARID2 (IntAct/BioGRID) [PMID 28514442]; ATPAF2 (IntAct/BioGRID) [PMID 32296183]; DDX39A (BioGRID) [PMID 32393512]; DYSF (IntAct/BioGRID) [PMID 23414517]; ELOA2 (IntAct/BioGRID) [PMID 32296183]; FHL2 (IntAct/BioGRID) [PMID 32296183]; FHL5 (IntAct/BioGRID) [PMID 32296183]; GLRX3 (IntAct/BioGRID) [PMID 21516116]; GMCL1 (IntAct/BioGRID) [PMID 32296183]; GTF2IRD1 (IntAct/BioGRID) [PMID 28514442]; HDGFL3 (IntAct/BioGRID) [PMID 28514442]; KRTAP10-3 (BioGRID) [PMID 25416956]; KRTAP10-8 (IntAct/BioGRID) [PMID 32296183]; MCRS1 (IntAct/BioGRID) [PMID 32296183]; MDFI (IntAct/BioGRID) [PMID 32296183]; MEOX2 (BioGRID) [PMID 32296183]; MOBP (IntAct/BioGRID) [PMID 32296183]; MTUS2 (IntAct/BioGRID) [PMID 32296183]; NME7 (IntAct/BioGRID) [PMID 32296183]; NXF1 (BioGRID) [PMID 22658674]; PCBD1 (IntAct/BioGRID) [PMID 20211142]; POLR1F (IntAct/BioGRID) [PMID 28514442]; SPRED1 (IntAct) [PMID 32814053]; SPRY1 (IntAct/BioGRID) [PMID 32296183].
ZNF23 interacts with TRAF1 (IntAct/BioGRID) [PMID 32296183]; TSGA10 (IntAct/BioGRID) [PMID 32296183]; ZBTB9 (IntAct/BioGRID) [PMID 20211142]; ZNF330 (IntAct/BioGRID) [PMID 32296183].